# establishment of apical/basal cell polarity

Organism: Homo sapiens
Source: Harmonizome dataset GO Biological Process Annotations 2015
Set type: biological process

The specification and formation of the polarity of a cell along its apical/basal axis. (Gene Ontology, GO_0035089)

Genes (10):
- PTK7 (protein tyrosine kinase 7 (inactive))
- FOXJ1 (forkhead box J1)
- SYNE4 (spectrin repeat containing nuclear envelope family member 4)
- LAMA1 (laminin subunit alpha 1)
- RAP2A (RAP2A, member of RAS oncogene family)
- PRKCI (protein kinase C iota)
- SCRIB (scribble planar cell polarity protein)
- EZR (ezrin)
- FOXF1 (forkhead box F1)
- TCF15 (transcription factor 15)

Link: http://amigo.geneontology.org/amigo/term/GO:0035089
